Set: bombesin
Species: Homo sapiens
Database: Harmonizome dataset GeneRIF Biological Term Annotations
Set type: biological term
Association: gene-biological term associations from literature-supported statements describing functions of genes
Measurement: association by literature curation

Genes (13):
BRS3 CXCL8 ERBB2 FOS GIP JUN MME PPARA PTGS2 PTK2 TAC1 TFAP2A VEGFA
